# TG(16:0/18:0/18:2(9Z,12Z))[iso6]

Organism: Homo sapiens
Source: Harmonizome dataset HMDB Metabolites of Enzymes
Set type: metabolite
Association: protein-metabolite associations by manual literature curation
Measurement: association by literature curation

Genes (30):
- MOGAT1 (monoacylglycerol O-acyltransferase 1)
- PNLIPRP3 (pancreatic lipase related protein 3)
- PNPLA4 (patatin like domain 4, phospholipase and triacylglycerol lipase)
- MGLL (monoglyceride lipase)
- PNLIPRP2 (pancreatic lipase related protein 2 (gene/pseudogene))
- LIPF (lipase F, gastric type)
- MOGAT3 (monoacylglycerol O-acyltransferase 3)
- DGAT2 (diacylglycerol O-acyltransferase 2)
- GPAT3 (glycerol-3-phosphate acyltransferase 3)
- PNPLA3 (patatin like domain 3, 1-acylglycerol-3-phosphate O-acyltransferase)
- LIPC (lipase C, hepatic type)
- PLB1 (phospholipase B1)
- MTTP (microsomal triglyceride transfer protein)
- PNLIP (pancreatic lipase)
- CEL (carboxyl ester lipase)
- LIPE (lipase E, hormone sensitive type)
- CPT1A (carnitine palmitoyltransferase 1A)
- APOC2 (apolipoprotein C2)
- P4HB (prolyl 4-hydroxylase subunit beta)
- MOGAT2 (monoacylglycerol O-acyltransferase 2)
- LPL (lipoprotein lipase)
- LIPA (lipase A, lysosomal acid type)
- PNPLA2 (patatin like domain 2, triacylglycerol lipase)
- DGAT1 (diacylglycerol O-acyltransferase 1)
- CPT2 (carnitine palmitoyltransferase 2)
- CES1 (carboxylesterase 1)
- PLIN4 (perilipin 4)
- CPT1B (carnitine palmitoyltransferase 1B)
- LIPG (lipase G, endothelial type)
- PNLIPRP1 (pancreatic lipase related protein 1)

Link: http://www.hmdb.ca/metabolites/HMDB05369
